GO Biological Process 2026
Organism: Homo sapiens
Source: Enrichr
Each entry lists genes annotated to a Gene Ontology biological process.

## Extracellular Exosome Biogenesis (GO:0097734)
Genes: ATP13A2, CD34, COPS5, PDCD6IP, RAB11A, RAB27A

## Detection of Molecule of Bacterial Origin (GO:0032490)
Genes: C4B, LBP, LY96, NR4A1, SCARB1, SSC5D, TLR4, TLR9

## Detection of Muscle Stretch (GO:0035995)
Genes: CAV3, CDH2, CSRP3, CTNNB1, PTK2, TCAP, TTN

## Detection of Temperature Stimulus Involved in Sensory Perception (GO:0050961)
Genes: ANO1, EPHB1, MMP24, PRDM12, SCRN3, TAC1, TAC4

## Detection of Temperature Stimulus Involved in Sensory Perception of Pain (GO:0050965)
Genes: ANO1, EPHB1, MMP24, PRDM12, SCRN3, TAC1, TAC4

## Determination of Digestive Tract Left/Right Asymmetry (GO:0071907)
Genes: CCDC39, CCDC40, DNAAF1, DNAAF19, MEGF8, NPHP3, ZIC3

## Determination of Dorsal/Ventral Asymmetry (GO:0048262)
Genes: AIDA, CER1, GREM1, NBL1, WNT8B

## Determination of Liver Left/Right Asymmetry (GO:0071910)
Genes: CCDC39, CCDC40, DNAAF1, NPHP3, PKD2, ZIC3

## Determination of Pancreatic Left/Right Asymmetry (GO:0035469)
Genes: CCDC39, CCDC40, DNAAF1, NPHP3, ZIC3

## Diacylglycerol Biosynthetic Process (GO:0006651)
Genes: DGAT2, GPAM, MOGAT1, MOGAT2, PLA2G15, PLCE1, PNPLA2

## Diadenosine Hexaphosphate Catabolic Process (GO:1901909)
Genes: NUDT10, NUDT11, NUDT3, NUDT4, NUDT4B

## Diadenosine Pentaphosphate Catabolic Process (GO:1901907)
Genes: NUDT10, NUDT11, NUDT3, NUDT4, NUDT4B

## Diadenosine Polyphosphate Catabolic Process (GO:0015961)
Genes: FHIT, NUDT10, NUDT11, NUDT3, NUDT4, NUDT4B

## Diaphragm Development (GO:0060539)
Genes: BASP1, DISP1, STRA6, TCF21, WT1

## Leukemia Inhibitory Factor Signaling Pathway (GO:0048861)
Genes: IL6ST, JAK1, JAK2, LIF, LIFR, STAT3

## Dopamine Catabolic Process (GO:0042420)
Genes: ALDH2, COMT, DBH, MAOA, MAOB, SULT1A1, SULT1A3, TOMT

## Dopaminergic Neuron Axon Guidance (GO:0036514)
Genes: CELSR3, FZD3, RYK, VANGL2, WNT5A, WNT7B

## Dorsal Aorta Development (GO:0035907)
Genes: ACVRL1, BMPR1A, DLL4, ENG, HEY1, HEY2, RBPJ

## Dorsal Aorta Morphogenesis (GO:0035912)
Genes: ACVRL1, BMPR1A, DLL4, ENG, HEY1, HEY2, RBPJ

## Dorsal/ventral Axis Specification (GO:0009950)
Genes: CAPRIN2, CXXC4, MDFI, SFRP1, SMAD2, SMAD6, WNT8A

## Double-strand Break Repair via Single-Strand Annealing (GO:0045002)
Genes: HELQ, RAD52, RBBP8, RNF138, SLX1A, SLX4

## Double-strand Break Repair via Synthesis-Dependent Strand Annealing (GO:0045003)
Genes: BRCA2, DMC1, FANCM, HELQ, RAD51, RAD54L, XRCC3

## ER Overload Response (GO:0006983)
Genes: ATG10, DDIT3, EIF2AK3, GSK3B, SELENOS, TMCO1, TP53, WFS1

## ERBB2-EGFR Signaling Pathway (GO:0038134)
Genes: AREG, EGF, EGFR, ERBB2, EREG, TGFA

## ERBB4 Signaling Pathway (GO:0038130)
Genes: BTC, ERBB4, EREG, NRG1, NRG2, NRG3

## Coronary Vasculature Development (GO:0060976)
Genes: APELA, APLN, APLNR, BMP4, GATA6, GPC3, MESP1, MYOCD

## Regulation of Platelet-Derived Growth Factor Receptor-Beta Signaling Pathway (GO:2000586)
Genes: HIP1, HIP1R, LRP1, PTPN12, PTPN2

## Embryonic Camera-Type Eye Development (GO:0031076)
Genes: ALDH1A3, KDM2B, NES, TBX2, TH

## Embryonic Camera-Type Eye Morphogenesis (GO:0048596)
Genes: KDM2B, SIX3, TBX2, TFAP2A, TH

## Embryonic Hindlimb Morphogenesis (GO:0035116)
Genes: AFF3, OSR1, OSR2, RARG, TBX4, WNT7A

## Embryonic Skeletal Joint Morphogenesis (GO:0060272)
Genes: COL2A1, CTNNB1, HOXA11, HOXC11, HOXD11, NOG, OSR1, OSR2

## Embryonic Viscerocranium Morphogenesis (GO:0048703)
Genes: LHX1, MTHFD1, MTHFD1L, NIPBL, TBX1

## Enamel Mineralization (GO:0070166)
Genes: AMELX, AMELY, FAM20A, FAM20C, SLC24A4, STIM1, TBX1

## Endocardial Cell Differentiation (GO:0060956)
Genes: NOTCH1, NRG1, SMAD4, SOX17, SOX18

## Endodermal Cell Fate Specification (GO:0001714)
Genes: EOMES, NANOG, POU5F1, SOX17, SOX2

## Endonucleolytic Clvg in 5'-ETS of Tricistronic rRNA Trans (GO:0000480)
Genes: ABT1, NOP14, NOP9, RCL1, TBL3, UTP20

## Endonucleolytic Clvg to Generate Mature 5'-End of SSU-rRNA Fm (SSU-rRNA, 5.8S rRNA, LSU-rRNA) (GO:0000472)
Genes: ABT1, NOP14, NOP9, TBL3, UTP20

## Endoplasmic Reticulum Membrane Fusion (GO:0016320)
Genes: ATL1, ATL2, ATL3, BNIP1, VCPIP1

## Endoplasmic Reticulum Tubular Network Formation (GO:0071787)
Genes: ARL6IP1, RTN1, RTN2, RTN3, RTN4, ZFYVE27

## Endoplasmic Reticulum Tubular Network Membrane Organization (GO:1990809)
Genes: ARL6IP1, ATL1, ATL2, ATL3, RTN1, RTN2, RTN3, RTN4

